ML-2
Homo sapiens, Harmonizome dataset Klijn et al., Nat. Biotechnol., 2015 Cell Line Gene Expression Profiles

Set type: cell line
Association: gene-cell line associations by differential expression of gene across cell lines
Measurement: gene expression by RNA-seq

High expression (1641):
LINC01140, LINC00926, RFC5, MYBPC3, DEPDC5, APAF1, GANC, RAD51D, CEP192, ADPGK-AS1, GRAMD4, DRC8, DENND1A, RN7SL1, PAN3-AS1, TMBIM4, TMPO-AS1, ERP29, RITA1, FAM216A, ZNF84, SLC25A41, ZNF768, DUT, DAZAP2,
MYB, ANAPC5, PHF7, H6PD, TFCP2, C16orf86, TTC7A, GIT2, HMGB1, DNM1P35, CACNB1, PIWIL4, PPP1R27, ARMH1, MAN2C1, CFD, CEP152, ZNF619, ADPGK, NCOA4, FES, SMG1P7, APH1B, ZFR, PAN3,
VPS36, ARPC3, MRTFA, ST3GAL3, POLG, TRIM13, LRRC8C, NUDT7, TROAP, M6PR, EXOC3, RCCD1, ADGRA2, BLM, LAT2, IL17RA, TMEM266, STAC3, TICRR, LOC100049716, SLX1A, CFAP119, PSMB10, TUBGCP3, PYCARD-AS1,
PIGB, SIN3A, PLAC8, TBC1D30, FAAH, LINC03040, DDX12P, PYCARD, TEX22, IRAK4, RNF6, IMPA2, GPR160, PDZD7, SFSWAP, DGKZ, GPN3, KNTC1, STAR, OGFOD2, ERLIN1, STAG3L3, FUT4, MAMDC4, TDRD7,
NIPSNAP3B, LINC00482, BNIP2, ERCC5, PHKG2, HEXD, NCKAP1L, ATG16L2, KIAA0930, SMPD5, ABHD15, CNOT8, AP5B1, SERPINB8, GBE1, OAZ1, CDK20, SDHAP1, MIR4685, LOC286367, NUCB2, HOMER3, ARHGEF18, CPAP, LOC100506014,
BCKDHA, MIS18BP1, BIVM-ERCC5, HADHA, RNY5, CDK13, WASHC1, CATIP, DENND10P1, PELI3, RASA3, OSBPL5, PARP8, ZNF438, NOCT, NUP58, RNASEH2B, TRIM21, TNFAIP8, PRIM1, EMILIN2, USP20, MIR7-1, PRR13, PXK,
CCNB2, DMXL2, ENO1, NIPSNAP3A, TELO2, MYO1F, TAS2R14, ORC1, NR2C1, GPR146, ITGAL, NLRC4, DPY19L2P2, ROPN1L, SNRPA1, MRM1, PROCA1, ARF3, SNORD59B, PUS1, SPG11, D2HGDH, DENND10, POLR2M, CARD9,
CCDC13, LRCH4, NEK9, SNORD88C, PAXX, WHAMMP3, TMEM121B, ZNF646, TPTE2P5, MCM5, NEMP1, NUDT18, PHC1, GCGR, LOC642846, DZIP1L, TAS2R20, RNF34, TOR2A, NRG4, PLK4, NAGA, MAPKAPK5-AS1, CTDP1, ARHGAP4,
CEBPD, KCNRG, MSH4, CAT, ALG10B, SNORD18A, ATP8B3, CHSY1, TBC1D2B, LOC645405, HSH2D, MIR4263, WFIKKN1, ZNF22-AS1, NGLY1, CRNDE, NEIL3, CNTRL, ZNF230, SNORD18C, ITGAX, ENOSF1, UBL7-DT, SUGT1P3, QTGAL,
TOR1A, ARHGAP45, CLK3, ZNRF2P1, SIRPB2, RAD9B, LOC400099, SNX1, MYO1G, GPX1, UBA7, VPS13C, TCF19, MEF2D, HPS1, ARGLU1, LTB4R, EEF1AKMT1, GABPB1-IT1, DARS2, TMEM53, ZNF22, SAPCD1, NRIP2, PARPBP,
TMPO, LOC100288152, IL23A, FANCI, SATB1, NKD2, SLC26A6, SHKBP1, ATF6B, LOC100506746, IREB2, DENND3, VPS33B, RPL32P3, ZC3H10, TTN-AS1, GFI1, MIR9-3HG, PCP2, RFX2, SRSF9, LYST, SNORD59A, NPFF, ALAD,
DDX55, MMAB, PSTPIP1, NDOR1, MIR25, FRY, RASSF1, KDM2B, UNG, KCNJ5-AS1, SNORD31, PIK3CD, TMEM107, ZNF26, ACADS, PDS5B, STING1, HELB, TYMSOS, LOC100287944, TRPM2, TYMS, SLC9A3, GMIP, SNORD102,
BRCA2, SCARNA15, BABAM2-AS1, MCRS1, PILRA, RN7SL2, APOBR, TUBA1B, PIAS1, GTF2A2, ANKLE1, DYNLT2, LOC100506844, ADCY4, CKAP2, ARPC4-TTLL3, ADIPOR2, HDAC10, N4BP2L2-IT2, SGSM3, CMA1, AFF1, PLPPR3, DOT1L, TRPM7,
MIR93, SNORA60, MAN2B1, TSGA13, ARID3C, ANP32A-IT1, ZNF575, SNORD38A, PRDM12, TRAFD1, AGO4, DTWD1, LINC00921, ATF1, HERC2P10, SRSF7, SMARCC2, RILPL2, ICE2, PAN2, HIGD1B, POLD3, PNP, CST3, PRR14,
TNFRSF1B, GTF3A, PHKA2-AS1, RPS17, NXT2, PLB1, NHLRC3, SELPLG, ACAD11, GRK2, ZBTB14, MSH5-SAPCD1, EIF1B-AS1, CCER2, PCLAF, SLX1A-SULT1A3, LTC4S, C1orf162, COQ10A, CEBPA, GPALPP1, ZFYVE28, DHRS12, SNORA27, AHSA2P,
GATC, ARHGDIB, NEK3, RNASEL, PRSS36, RPL4, INPP5E, SLC25A35, C21orf58, ACTR2, MIR4707, ARL6IP4, RAD51, AASDH, BAHCC1, DPP8, VAMP1, SNORD36B, CPT1B, GAS6-AS1, EIF2B1, HDDC3, AGAP5, LEMD3, HNRNPA1L2,
UNC119B, PDE3B, SETDB2, BST1, POLE, ZBED4, RASSF4, NFATC1, C2CD5, ADM5, ANKS1B, LOC155060, TFDP1, LCP1, LINC01311, HMGCR, CNPY3, ITGAM, GOLGA2P5, LOC100508329, RNF135, SCAF11, PARL, BORA, PTPN6,
SLC25A30, SNRPA, KDM3A, RLIG1, ZNF767P, MCM2, STARD4-AS1, BRI3BP, MSH5, ITGA7, PHKA2, LOC100131347, UHRF1, CD68, NT5M, DLEU2, SPPL2B, ARFGAP2, MIR1279, CDAN1, SP1, CLTCL1, VAMP8, FGFR1OP2, CLMB,
MPHOSPH9, UBAC2, PPFIA4, CIAO2A, MIR573, NCAPD2, PMS2P2, RTN4RL2, ZGRF1, FBXO41, CCDC88B, ENGASE, CSF1R, RAD51AP1, ARPC2, WDFY2, LOC643072, ITGB2, SNORA13, MOB3A, DTL, RAB27A, PYGL, ZDHHC3, MBD6,
ARHGEF1, ZRANB2, ZNF516, THAP9-AS1, NOXA1, FAM193B, PARP4, ZKSCAN4, CDT1, MST1P2, TREX2, LOC100289511, NAIP, MFSD1, USP19, OSCAR, PTGR3, PMCH, GSDMD, TBC1D1, ZNF160, RPL13, SNORD118, CDK9, ATP5MC2,
SMG1P5, CHFR, CENPC, PCIF1, ARRDC3-AS1, DDX41, CCNDBP1, FAM78A, ORAI3, MYCBP2, SRSF5, RB1, NRN1L, TRERF1, PTPN9, BTAF1, NBPF3, HNRNPU, NELFB, ANKMY1, NUSAP1, MAN2A2, POLD1, CENPK, CLN6,
KAZALD1, MST1, STAT6, ARHGAP9, TSSK6, RAB35, SNORA5B, CYBC1, PNPLA7, TCHP, ADA, LOC100507412, FANCA, SNORA17B, PIKFYVE, HMGB2, NUP210, FRAT1, LOC100130691, MIR4442, SART3, ZNF169, SNORD10, REX1BD, RHBDL1,
SCAMP2, VESTAR, NACA2, TNFSF13B, RP2, SNORA17A, SNHG21, MIR621, NCBP3, LYL1, ZBTB3, RFXAP, EXD3, ZCWPW2, FANCD2, FMNL1, SAP25, RPEL1, MCM6, CHKB-CPT1B, DOK1, HROB, DNASE1L2, TCIRG1, FANCD2OS,
AFG1L, FCRLB, TIMELESS, DZANK1, MED12, SLC43A3, PA2G4, N4BP2L2, PRH1, BLOC1S6, LOC100132287, CLASP2, ETV6, COPG2, NFYB, LOC283887, ATP23, MBLAC2, MTRF1, LTA4H, IRF2BP2, RASGRP4, METTL21A, MCM4, LOC100507520,
THSD1P1, ZNF318, MAP2K5, HDAC4, DEF6, BRAP, LOC390806, C15orf61, ITFG2, CENPH, EEFSEC, ZNF519, HMGN1, GGA2, CCDC61, CDC7, RPL19P12, BRICD5, ELF1, SUV39H1, KDM3B, SNORD83A, ZNF618, ANKRD13D, BRCA1,
FCER1G, VHL, PLXDC1, ANXA2R, RBL2, CTDSPL2, ANAPC2, PTPN7, LOC644762, SLC2A5, PMS1, FTCDNL1, EP400P1, TSNARE1, LOC202181, SCIMP, LEO1, SYCE2, PDCD7, UCN, NACA, MIR636, SNORD73A, ZNF384, LYSMD2,
LOC100652999, ZNF740, METTL14, STPG3, LTB4R2, MIR4722, LOC100506551, GRB2, ZNF395, KIF15, PYM1, PROB1, ACSS2, SNUPN, POTEJ, PRH1-PRR4, PI4KAP2, ZNF700, TAS2R68P, SAXO6, ZNF280D, KCNAB2, DDX11, UPB1, NEU3,
DPP7, C5, SNORD94, SCLT1, CARF, BTBD2, SNORD87, FAAHP1, CATSPER1, GRN, ZNF367, EAF2, HASPIN, ATF7, FAM107B, TRAPPC5, RBM14, CD101, ATAD5, THBS4, NEMP2, PSMB8, RCBTB2, TUBGCP6, MIR1178,
PNRC1, FBXW5, KDM5A, TMEM116, LMNB1, NPB, LOC100506321, GABPB1-AS1, IKBKB, MIR106B, TMEM198B, TOPBP1, MAX, LOC100507546, ACTR1B, ANAPC7, SEMA3F-AS1, ANKRD49, TTN, PNCK, SNRPF, CDC45, MBNL1, ZFP36L2, ING4,
SLC19A1, GMFG, SACM1L, COQ5, METTL25, YEATS4, NPIPB5, CCNA2, ZMYND19, IDH2, MT-TC, EFCAB12, SUPT3H, ITGB1BP2, CBX3P2, SNORD20, CDK5RAP3, CAMKK2, MIR4517, RRM2, SNORD55, LMO4, ARHGEF6, CLASRP, MIR4687,
SLC11A1, LINC00339, RBM5, CTAGE7P, HSD17B11, CDCA7, FBXW8, C2, ZFC3H1, EXOSC8, POTEI, RAC2, MRPL23, BOLA2B, ARHGAP19, PLXND1, RAB37, ZBTB12, SEPSECS, RAD52, KAT8, GNA15, SCCPDH, MIR4737, STPG3-AS1,
ARL6IP6, STARD4, DDX23, ZSCAN5A, RFLNB, CCDC62, REPIN1, IRF5, GUSB, TESMIN, IQGAP3, RAB4B, MTERF2, HPD, AOX2P, MT-TY, RHOG, SLC75A1, PCF11, FLJ38717, SLC25A15, PHKG1, CEP83, CENPM, RBPJ,
ZNF137P, ZNF833P, MSRA, RAB3D, VLDLR, LOC100131655, IRF1, PLCB2, PTPN18, TPI1, TMEM203, MUSTN1, SIPA1, SLC15A2, CCDC154, ANKZF1, MCM3, UHRF2, MBD4, NADSYN1, SYNGR1, HNRNPA1P10, TBX6, LRRC37A2, SF3B6,
PTMA, LOC100128908, LYSMD4, PRRC2A, KBTBD7, PRR4, TASOR, CEP44, NDUFS7, KTI12, TOP2B, METTL17, POU6F1, NPHP3-ACAD11, PCBP1, PPP1R12A, ZNF763, CXXC1, FBXL4, SEC31B, STAG3L2, LINC01023, PFDN5, CPD, HDHD2,
POLG2, HERC3, KCND1, ALG5, HNRNPA3, RBM6, FEN1, C8orf44-SGK3, ZNF333, TCERG1, OBI1, CLK4, HVCN1, PPHLN1, SNORD95, FAR2, RPLP1, MED4, DCLRE1C, ARPC4, CCDC28A, TMCO6, YPEL2, SWAP70, UBAP1L,
SLC25A40, ST20, TPP2, CCSAP, LOC100506606, VMA22, NREP, INSIG1, DDB2, MON1B, SNORD58A, MIR1291, ALG10, PTBP1, HIRIP3, EIF4EBP3, YDJC, AGER, BRPF1, MIR4700, C9orf163, SNORD24, CIT, RAD54L, LOC644656,
EFCAB13, DAZAP1, EIF4E3, SLC12A9, AKNA, SNORA75, MIR4292, HCLS1, NFE2, JARID2, PATL2, GYS1, EEF1B2, PSMG2, UBE2N, FCGRT, NMI, C10orf143, C1orf159, CHST5, TRAIP, PTK2B, SGK3, LOC100507557, AGAP2,
ITIH4, MTM1, RBM5-AS1, HSP90AA4P, SRSF6, ZRANB2-AS1, SMIM3, SBF2-AS1, SNORD15B, CLK2, ZNF276, LOC100289230, LOC284023, PRORSD1P, USP50, SNORD22, RPL19, RFX7, P4HB, ANP32A, LOC649330, AJM1, ACAD10, DOCK10, HNRNPCL1,
LETMD1, NAA16, PKD1L3, KLHDC1, PYGM, CTSW, MUM1, SMG1P1, SNORD36C, ULK3, ACTMAP, LOC100506114, INTS6-AS1, NOL12, TAOK3, MIR877, SOWAHD, MGAT2, C2orf68, LOC100507419, QSOX2, ZNF830, SNX10, CLCN7, PTEN,
N4BP2L1, CBX8, RNA28S5, CNTROB, DBR1, QRICH1, MANBA, MX2, COX20, LDLRAD4, ARAP1-AS2, POC1A, CRAMP1, TERT, PIK3AP1, GOLGA6L5P, RPL3, MGRN1, ST20-AS1, MIR3610, TMOD4, PFKFB4, SLC25A28, MED30, MPI,
ESD, ADAM1A, NAXD, SNRK, BORCS6, RAD23A, DHFR, ZNF439, PRKCD, SEH1L, COPE, EEF2K, GHDC, CFAP410, SHPRH, KCTD18, SUZ12P1, COL9A2, SENP1, RNF44, CASP2, AP4E1, TAPBPL, MPHOSPH8, SIGLEC10,
RNPS1, HERC2P9, HAUS4, TBC1D5, SNHG15, NICN1, HLA-L, ZDHHC6, DERL3, FASTKD1, LINC00938, CTDSP1, RPL6, LAGE3P1, ARID3A, MIR4453, MIR4321, BTG1, PSPN, MIR4745, TEC, GALK1, GPATCH2L, WNT10B, ZMYM2,
LOC100507656, ZNF852, LOC374443, NBPF12, TPT1, MCIDAS, CARINH, ZSCAN5B, ARHGAP11B, MAPKAPK3, ZNF813, PSD4, ATP6V1B2, RPL35, WASHC4, ALDOC, SNORA62, LAMB2P1, PPP6R1, CCDC39, EEF1G, CELF6, WASH3P, STARD7-AS1, CZIB,
PUM2, PNISR, NDUFB8, MSRB1, ANKAR, FLRT1, BAP1, TADA2A, SYMPK, DCAF13P3, LINC01176, LOC344967, PLD3, LZTFL1, MMP25, MCM9, SNORA5C, DCAF15, PIP5KL1, DELE1, MIR3618, SNORA2C, WASH7P, IMP3, TRAPPC11,
PKDREJ, MRPL57, LOC284600, RRAGB, POLR1HASP, LINC01126, KIAA1143, PARP16, RNH1, ZNF710, LOC399491, CHST12, ARHGAP19-SLIT1, LOC150776, BMS1P4, PMS2P3, HSPA12B, RFX1, DCAF12, ESPL1, DGLUCY, ABHD14B, MIR590, CDK2, BLTP3B,
VAPA, TCP10L, CCDC159, INKA1, ARL8B, MIR210HG, IFFO1, ACCS, BCL2, USP30, SNORD54, CTBP1, RPL29, CTRL, SNORD46, CCT6A3P, SCML2, POP5, CRYGS, ABHD13, TTC16, DLX1, CDADC1, SWSAP1, MTFP1,
RPS6, KANSL2, SNORD78, MTHFSD, FDPS, GAB3, EEF1AKMT2, PHF11, LOC285074, SETD4, POU5F1, MIR3934, LDHD, SLC9A3-OT1, LOC645513, ATP6V0A2, ARHGAP33, MXI1, NCAPH, FAM86B3P, IFT122, UQCRBP1, CLPX, POLA2, CLUHP3,
TMEM170B, CHST11, EIF4G3, AMT, ARHGEF2, ATG13, PARGP1, LSM8, VMO1, FNBP1, TRABD, TTLL3, PITPNC1, QNG1, YJU2B, SLTM, CHKB, EIF3J-DT, HADHB, WDR37, ZDHHC2, YBX3P1, TARBP1, TBC1D10B, ZNF442,
TMEM259, SLC71A3P, C1orf52, SYCE1L, HNRNPDL, CCDC78, MCTP1, DDX54, PMS2P5, CTBS, DCK, LRRC37A4P, MRPL46, ABHD17A, VPS39, ARL17A, KLRA1P, ZNF100, SLC38A9, STXBP2, PDSS2, NRF1, TRA2B, DFFA, TTC14,
LOC100130856, LINC00667, RBKS, DDX11-AS1, TINF2, TDG, SMCO4, KIF28P, SNORA9, RAVER1, SMCHD1, CFAP70, PASK, CHRNA10, LOC100294341, CLDND2, CD302, CHAF1A, POLL, POLR1D, FBXL20, HSPA6, MIR1306, HTR2B, NPIPB4,
NDUFAF3, RAB4B-EGLN2, SUPT20H, USP32, ZNF236, MIR4639, LOC732360, NISCH, LOC100130331, OSBPL8, NDRG1, NOP53, RAN, CTBP1-AS, TEPSIN, SKOR1, AP1M1, MYLK4, ZNF692, FOXD2, HAGHL, ZCCHC8, LY75-CD302, MIR564, PROX2,
TREX1, NUP107, UBE2Q2, LILRB3, KMT5C, TYK2, GRIPAP1, CAPN3, DCST2, ACAP2, DIS3, DOK3, MIR4751, FARSA, MIR4712, PGGHG, WAS, ARR3, EBPL, GPSM3, EFL1, GUSBP2, ZNF292, AGPAT2, HPS6,
ANKRA2, TAB1, SH3KBP1, B3GNT7, GLUL, CCDC162P, SRSF2, C12orf76, MYO15B, C22orf39, CDC42SE2, KIF4B, SIMC1, CYP27B1, FKBP4, MAPKAPK2, ASF1B, MFSD11, BRD1, USP30-AS1, ZBTB39, FCHO1, PIK3R1, PHPT1, ACBD4,
LOC100134368, SNORD68, GRIN3B, GHRL, LBX2, SNHG6, ANKRD36B, NRM, MIR5047, SNORA48, LOC283922, MND1, WHAMMP1, MSL2, SNORA71E, XPOT, OIP5-AS1, SNORA5A, OFD1, IQCH, LOC100130950, ALKBH7, RNF123, FANCG, RRP7BP,
SNHG7, CLEC4A, GPR162, PCNX1, RBM26, SERPINE3, SNHG29, RXRB, NSUN5P2, USP8, RGL4, NNT, DAGLB, FADS2, MGC15705, RNF5P1, MIR3916, MSS51, BUD13, MIR1244-2, KIF24, MKNK1-AS1, RMI2, GP1BA, RSBN1,
LOC100130157, COPS7B, TENT5A, HELQ, RPL13AP5, ZNF574, MIR548D1, DCST1, HP1BP3, ANAPC4, TEP1, MORC3, PSME1, USPL1, BIK, PFKL, ARSB, POLQ, SLF1, MAP3K1, POLDIP3, LOC100505716, TOB1-AS1, MIR548AA1, NT5C,
TAFAZZIN, MSL1, CITED2, LOC100506753, CD4, MPPE1, OS9, SNORD58C, ARAP1, CFP, COQ8A, TRANK1, ZNF284, IL6R, PSME3IP1, ZMYND12, EIF3D, MTMR14, ZMYND10, CORO1A, WASH2P, SNORA31, AGBL3, LOC100506713, TEX19,
HCG27, CDKN2AIP, ZNF436-AS1, AACS, RBM33, ATF5, PCYOX1L, TRIM27, DEAF1, LPAR2, TMC2, ZNF782, VPS13A-AS1, EP400, RFC3, NPIPB11, GNAI2, GMDS-DT, ITGAE, RNF166, AFG3L2, MBD1, ESYT2, WDR27, RPL21,
LOC389765, ZNF18, IQCH-AS1, ALPK1, MCMBP, TMEM91, RNF146, LINC00539, CCDC14, RPS11, PNLDC1, MED13L, PRPF39, ZNF223, TRIM36, IL10RB-DT, ACTR6, DLX4, MIR1254-1, DNAJC14, UCP3, SLC7A5P1, ASB8, CEP162, MYADM,
DCP2, ACRBP, MYPOP, ATP5F1B, ZNF627, THOC3, ENDOG, LINC01089, KIF22, LOC401010, RPL31, DIS3L, UBE3B, SLC2A9, RPL37A, B3GALT6, FOXD2-AS1, CFAP73, SLC43A1, SMARCA2, IRAG1, ABCC6, CDCA3, SETDB1, SNORD28,
GINS2, SLC24A1, SNORA24, SLC25A36, AEBP2, APRG1, SUMO1P3, PABIR3, IZUMO4, DNAJC9-AS1, TMX1, AHRR, FKBP15, TLR9, TRIM46, CPSF6, CORO7-PAM16, RPL18A, SNORD76, LLPH, RMI1, VASH1, FAH, RPS3, ZBTB33,
ZAN, INCENP, SCAPER, TRIM72, RASSF2, RASSF5, LOC401068, CORO7, ZNF563, PYCR2, ERCC6L, SCAF4, LOC401320, TLCD3B, PGBD4, MIR17HG, LOC642441, VARS2, ABHD18, PGK1, PRMT2IP, RRP8, INTS14, SAP18, CDC26,
SYNE3, YAF2, SH3BGRL, TSC22D4, DIXDC1, SUGP2, DEPDC4, UNC79, MPP1, RFT1, PRPF38A, TFAP2E, LOC100652894, XRCC3, CLEC2D, RBM15, LOC100287329, GUSBP15, TRMT2A, ANKRD23, MTFR2, TBC1D15, FBXL14, LIG1, CEP76,
ASB7, NAGPA-AS1, COMMD4, ZNF266, AMH, VRK3, DISC1, ZNF816, TST, MASP2, LOC100630918, TRAF3IP3, ZWINT, MIR4426, PABIR2, ZNF573, TXNRD3, NARF-IT1, CREBZF, SBNO1, GUSBP11, LOC100288637, LOC100652897, CHAMP1, RPL15,
PAPSS1, SNORA6, RPL36, NSUN5P1, SNORD32A, LOC143188, NAA25, ZC3H6, ALOX12, SLC8B1, PTPN3, LBR, TSFM, FRAT2, DICER1-AS1, METTL3, LOC100287808, HNRNPUL1, CNOT2, CCNL1, LOC100270804, SHMT2, TRIM14, ZNF354B, AGBL2,
PILRB, MYSM1, DIS3L2, MAN2B2, TNFRSF13C, LRRC37A3, CYP51A1-AS1, RHEBL1, SLC15A4, DENND4A, INCA1, SULT1A3, RNMT, AGTRAP, MARCHF1, RAB28
